TREX1 (Homo sapiens): relations recorded in curated interaction databases

TREX1 interacts with ACTA2 (IntAct/BioGRID) [PMID 28514442, 33961781]; APP (BIND); AQP6 (IntAct/BioGRID) [PMID 32296183]; ATF2 (BIND) [PMID 15546613]; ATM (HPRD) [PMID 15758953]; ATR (HPRD) [PMID 11721054]; CCNB1 (BioGRID) [PMID 28297665]; CD81 (IntAct/BioGRID) [PMID 32296183]; CEBPA (BIND) [PMID 15588942]; CEBPD (BIND) [PMID 15588942]; CEBPE (BIND) [PMID 15588942]; CHCHD2 (BioGRID) [PMID 21516116]; CLDN22 (IntAct/BioGRID) [PMID 32296183]; CRB3 (IntAct/BioGRID) [PMID 32296183]; CREBBP (BIND) [PMID 15619633]; CYB561 (IntAct/BioGRID) [PMID 32296183]; CYSRT1 (IntAct/BioGRID) [PMID 32296183]; DNMT1 (BIND) [PMID 15688037]; DNMT3A (BIND) [PMID 15688037]; DNMT3B (BIND) [PMID 15688037]; E2F1 (BIND) [PMID 10766737, 11799067]; E2F2 (BIND) [PMID 10766737]; E2F3 (BIND) [PMID 10766737]; E2F4 (BIND) [PMID 10766737, 11799067, 15525513, 15782160]; EBP (IntAct/BioGRID) [PMID 32296183].
TREX1 interacts with ELOVL4 (IntAct/BioGRID) [PMID 32296183]; ELP3 (BIND) [PMID 15616580]; FAM174A (IntAct/BioGRID) [PMID 32296183]; FCRL4 (BioGRID) [PMID 33961781]; FFAR3 (IntAct/BioGRID) [PMID 32296183]; FNDC9 (IntAct/BioGRID) [PMID 32296183]; GJA5 (IntAct/BioGRID) [PMID 32296183]; GKN1 (IntAct/BioGRID) [PMID 32296183]; GPR42 (IntAct/BioGRID) [PMID 32296183]; H3-4 (BIND) [PMID 15619633, 16025112]; H4C1 (BIND/BioGRID) [PMID 15688037, 30804502]; H4C11 (BIND/BioGRID) [PMID 15688037, 30804502]; H4C12 (BIND/BioGRID) [PMID 15688037, 30804502]; H4C13 (BIND/BioGRID) [PMID 15688037, 30804502]; H4C14 (BIND/BioGRID) [PMID 15688037, 30804502]; H4C15 (BIND/BioGRID) [PMID 15688037, 30804502]; H4C16 (BIND/BioGRID) [PMID 15688037, 30804502]; H4C2 (BIND/BioGRID) [PMID 15688037, 30804502]; H4C3 (BIND/BioGRID) [PMID 15688037, 30804502]; H4C4 (BIND/BioGRID) [PMID 15688037, 30804502]; H4C5 (BIND/BioGRID) [PMID 15688037, 30804502]; H4C6 (BIND/BioGRID) [PMID 15688037, 30804502]; H4C8 (BIND/BioGRID) [PMID 15688037, 30804502]; H4C9 (BIND/BioGRID) [PMID 15688037, 30804502]; HDAC1 (BIND) [PMID 15619633, 15688037].
TREX1 interacts with HDAC2 (BIND) [PMID 15619633]; HDAC3 (BIND) [PMID 15619633]; HDAC4 (BIND) [PMID 15619633]; HDAC5 (BIND) [PMID 15619633]; HES1 (BIND) [PMID 15546612]; HSD17B13 (IntAct/BioGRID) [PMID 32296183]; IFNGR2 (IntAct/BioGRID) [PMID 32296183]; IFT20 (BioGRID/HPRD) [PMID 16189514]; ITGB8 (BioGRID) [PMID 33961781]; JAGN1 (IntAct/BioGRID) [PMID 32296183]; JPH3 (IntAct) [PMID 32814053]; JUN (BIND) [PMID 15546613]; KAT2B (BIND) [PMID 15616580]; KRT25 (BIND) [PMID 15546612]; KRTAP10-7 (IntAct/BioGRID) [PMID 25416956, 25910212]; MCM7 (HPRD) [PMID 15210935]; MECP2 (BIND) [PMID 14633992]; MFSD14B (IntAct/BioGRID) [PMID 32296183]; MOV10 (BioGRID) [PMID 22658674]; NBN (HPRD) [PMID 15758953]; NXF1 (BioGRID) [PMID 22658674]; PEX12 (IntAct/BioGRID) [PMID 32296183]; PIAS2 (BIND) [PMID 15580267]; POLR2A (BIND) [PMID 15546612]; PRKDC (HPRD) [PMID 15758953].
TREX1 interacts with PRND (IntAct/BioGRID) [PMID 32296183]; RAB23 (IntAct/BioGRID) [PMID 28514442, 33961781]; RBL2 (BIND) [PMID 15525513]; RBPJ (BIND) [PMID 15546612]; RELL1 (IntAct/BioGRID) [PMID 32296183]; REST (BIND) [PMID 15035981]; RIBC2 (BioGRID/HPRD) [PMID 16189514]; RNASEK (IntAct/BioGRID) [PMID 32296183]; RPA1 (HPRD) [PMID 12791985]; RPN1 (BioGRID) [PMID 28297665]; SEC11C (IntAct/BioGRID) [PMID 32296183]; SET (BioGRID) [PMID 16818237]; SLC10A6 (IntAct/BioGRID) [PMID 32296183]; SLC22A2 (BioGRID) [PMID 31318583]; SLC7A14 (IntAct/BioGRID) [PMID 32296183]; SMARCA4 (BIND) [PMID 15035981, 15616580]; SMARCA5 (BIND) [PMID 15616580]; SMARCC2 (BIND) [PMID 15035981]; SP1 (BIND) [PMID 15619633]; SP3 (BIND) [PMID 15619633]; SUGT1 (IntAct) [PMID 25036637]; SUPT16H (BIND) [PMID 15546612]; TM4SF18 (IntAct/BioGRID) [PMID 32296183]; TMEM205 (IntAct/BioGRID) [PMID 32296183]; TMEM207 (IntAct/BioGRID) [PMID 32296183].
TREX1 interacts with TMEM45B (IntAct/BioGRID) [PMID 32296183]; TMEM86B (IntAct/BioGRID) [PMID 32296183]; TMX2 (IntAct/BioGRID) [PMID 32296183]; TRIM67 (BioGRID) [PMID 36215168]; UBQLN1 (BioGRID) [PMID 23979357]; VKORC1 (BioGRID) [PMID 21103663].